mammary paget's disease
Homo sapiens, Harmonizome dataset DISEASES Text-mining Gene-Disease Association Evidence Scores

Set type: disease
Association: gene-disease associations from automated text-mining of biomedical literature
Measurement: association by text-mining

Genes (101):
- CALCA (calcitonin related polypeptide alpha)
- ALPG (alkaline phosphatase, germ cell)
- ALPP (alkaline phosphatase, placental)
- ALPL (alkaline phosphatase, biomineralization associated)
- SQSTM1 (sequestosome 1)
- VCP (valosin containing protein)
- PIP (prolactin induced protein)
- KRT7 (keratin 7)
- BGLAP (bone gamma-carboxyglutamate protein)
- TNFRSF11B (TNF receptor superfamily member 11b)
- ERBB2 (erb-b2 receptor tyrosine kinase 2)
- KRT20 (keratin 20)
- TNFRSF11A (TNF receptor superfamily member 11a)
- PTH (parathyroid hormone)
- ACP3 (acid phosphatase 3)
- CTSC (cathepsin C)
- TNFSF11 (TNF superfamily member 11)
- FDPS (farnesyl diphosphate synthase)
- NPLOC4 (NPL4 homolog, ubiquitin recognition factor)
- UBXN6 (UBX domain protein 6)
- MFGE8 (milk fat globule EGF and factor V/VIII domain containing)
- FICD (FIC domain protein adenylyltransferase)
- CDH20 (cadherin 20)
- EBAG9 (estrogen receptor binding site associated antigen 9)
- KRT5 (keratin 5)
- COL1A2 (collagen type I alpha 2 chain)
- CCDC62 (coiled-coil domain containing 62)
- SPMIP6 (sperm microtubule inner protein 6)
- TAF8 (TATA-box binding protein associated factor 8)
- KHDRBS3 (KH RNA binding domain containing, signal transduction associated 3)
- CDH7 (cadherin 7)
- MUC5B (mucin 5B, oligomeric mucus/gel-forming)
- VDR (vitamin D receptor)
- MUC2 (mucin 2, oligomeric mucus/gel-forming)
- TAF12 (TATA-box binding protein associated factor 12)
- MAEA (macrophage erythroblast attacher, E3 ubiquitin ligase)
- TP53 (tumor protein p53)
- MUC1 (mucin 1, cell surface associated)
- ATF7 (activating transcription factor 7)
- KRT8 (keratin 8)
- GH2 (growth hormone 2)
- PTHLH (parathyroid hormone like hormone)
- CDH19 (cadherin 19)
- CTSK (cathepsin K)
- FOS (Fos proto-oncogene, AP-1 transcription factor subunit)
- IL6 (interleukin 6)
- PTGER4 (prostaglandin E receptor 4)
- RIN3 (Ras and Rab interactor 3)
- CALCR (calcitonin receptor)
- PGR (progesterone receptor)
- CDX2 (caudal type homeobox 2)
- SLCO1A2 (solute carrier organic anion transporter family member 1A2)
- SPARC (secreted protein acidic and cysteine rich)
- ESR1 (estrogen receptor 1)
- HIVEP3 (HIVEP zinc finger 3)
- MMRN1 (multimerin 1)
- PRAMEF10 (PRAME family member 10)
- GGPS1 (geranylgeranyl diphosphate synthase 1)
- NFATC1 (nuclear factor of activated T cells 1)
- AR (androgen receptor)
- RPS26 (ribosomal protein S26)
- AHSG (alpha 2-HS glycoprotein)
- OPTN (optineurin)
- KRT2 (keratin 2)
- ACP5 (acid phosphatase 5, tartrate resistant)
- WNT16 (Wnt family member 16)
- RAB3GAP1 (RAB3 GTPase activating protein catalytic subunit 1)
- FOXO3 (forkhead box O3)
- C1orf174 (chromosome 1 open reading frame 174)
- DNAH8 (dynein axonemal heavy chain 8)
- S100A6 (S100 calcium binding protein A6)
- CDH1 (cadherin 1)
- JUP (junction plakoglobin)
- LALBA (lactalbumin alpha)
- TBCA (tubulin folding cofactor A)
- DKK1 (dickkopf Wnt signaling pathway inhibitor 1)
- SMUG1 (single-strand-selective monofunctional uracil-DNA glycosylase 1)
- APEH (acylaminoacyl-peptide hydrolase)
- S100P (S100 calcium binding protein P)
- EGFR (epidermal growth factor receptor)
- ATP6AP1 (ATPase H+ transporting accessory protein 1)
- FUT4 (fucosyltransferase 4)
- IBSP (integrin binding sialoprotein)
- MED1 (mediator complex subunit 1)
- ERBB4 (erb-b2 receptor tyrosine kinase 4)
- TNKS2 (tankyrase 2)
- DPEP1 (dipeptidase 1)
- MMP19 (matrix metallopeptidase 19)
- TARDBP (TAR DNA binding protein)
- SPTBN1 (spectrin beta, non-erythrocytic 1)
- LYZ (lysozyme)
- CD207 (CD207 molecule)
- KPNA2 (karyopherin subunit alpha 2)
- KRT14 (keratin 14)
- KLK3 (kallikrein related peptidase 3)
- UBQLN2 (ubiquilin 2)
- INSC (INSC spindle orientation adaptor protein)
- LITAF (lipopolysaccharide induced TNF factor)
- ARAF (A-Raf proto-oncogene, serine/threonine kinase)
- TRAF6 (TNF receptor associated factor 6)
- DLC1 (DLC1 Rho GTPase activating protein)
